GO term: L-leucine catabolic process
Species: Rattus norvegicus
Database: Gene Ontology annotations
Description: The chemical reactions and pathways resulting in the breakdown of L-leucine.
Identifier: GO:0006552
Synonyms: L-leucine breakdown; L-leucine catabolism; L-leucine degradation
Parent terms: is a L-leucine metabolic process; is a branched-chain amino acid catabolic process; is a proteinogenic amino acid catabolic process
Aspect: biological process
Evidence codes: IBA biological aspect of ancestor; IDA direct assay; IEA electronic annotation; IMP mutant phenotype; ISO sequence orthology

Genes annotated directly (8):
- Hmgcl (3-hydroxy-3-methylglutaryl-CoA lyase): involved in, IBA; ISO
- Bckdk (branched chain ketoacid dehydrogenase kinase): involved in, IMP PMID:27472223
- Ivd (isovaleryl-CoA dehydrogenase): involved in, IDA PMID:6401713; IBA; IEA; ISO
- Auh (AU RNA binding methylglutaconyl-CoA hydratase): involved in, IEA; ISO
- Hmgcll1 (3-hydroxy-3-methylglutaryl-CoA lyase like 1): involved in, IBA
- Mccc1 (methylcrotonyl-CoA carboxylase subunit 1): involved in, IEA; ISO
- Mccc2 (methylcrotonyl-CoA carboxylase subunit 2): involved in, IBA; IEA; ISO
- Dbt (dihydrolipoamide branched chain transacylase E2): involved in, IEA; ISO

Genes annotated directly: involved in, ISO (4):
Bcat2, Bcat1, Bckdhb, Bckdha
